diaphyseal medullary stenosis with malignant fibrous histiocytoma
Saccharomyces cerevisiae S288C, Alliance of Genome Resources disease annotations

An osteochondrodysplasia that is characterized by pathologic fractures due to abnormal cortical growth and diaphyseal medullary stenosis and that has material basis in heterozygous mutation in the MTAP gene on chromosome 9p21.

Identifier: DOID:0080664
Synonyms: BDMF; bone dysplasia-medullary fibrosarcoma syndrome; bone dysplasia with malignant fibrous histiocytoma; bone dysplasia with medullary fibrosarcoma; diaphyseal medullary stenosis-bone malignancy syndrome; diaphyseal medullary stenosis-malignant fibrous histiocytoma syndrome
Parent terms: is a autosomal dominant disease; is a limb-girdle muscular dystrophy; is a osteochondrodysplasia; is a fibrous histiocytoma; is a Hereditary Neoplastic Syndromes
Evidence codes: IEA electronic annotation

Associated genes (1):
- MEU1 (S-methyl-5-thioadenosine phosphorylase): implicated via orthology, IEA based on MTAP (Hsa)
